Cappap
Caenorhabditis elegans, WormBase anatomy annotations

embryonic cell

Identifier: WBbt:0005956
Parent terms: is a embryonic cell

Genes expressed here (5):
- attf-4 (AT hook-containing protein attf-4): WBPaper00040986
- egl-5 (Homeobox protein egl-5): WBPaper00040986
- hcp-3 (Histone H3-like centromeric protein hcp-3): uncertain, WBPaper00005281
- pal-1 (Homeobox protein pal-1): WBPaper00004499
- R144.3 (C2H2-type domain-containing protein): WBPaper00040986
